# Short-chain dehydrogenase/reductase, conserved site

Organism: Homo sapiens
Source: Harmonizome dataset InterPro Predicted Protein Domain Annotations
Set type: protein domain
Association: protein-protein domain associations by sequence similarity to domain signatures
Measurement: association by computational motif search

Genes (34):
BDH1 BDH2 CBR1 CBR3 CBR4 DCXR DHRS11 DHRS2 DHRS4 DHRS7 DHRS7B DHRS7C DHRSX HPGD HSD11B1 HSD11B1L HSD11B2 HSD17B1 HSD17B10 HSD17B12 HSD17B14 HSD17B2 HSD17B3 HSD17B4 HSD17B6
HSD17B8 HSDL2 KDSR QDPR RDH10 RDH13 RDH16 RDH8 SDR9C7

Link: https://www.ebi.ac.uk/interpro/entry/IPR020904
